Organism: Drosophila melanogaster
Source: FlyEnrichr library GO Biological Process GeneRIF
Set type: genes linked to the term through PubMed papers that mention both

Genes (11):
Abl Atf3 Ced-12 cno Hsp22 N Rab8 Rap1 spdo spg strat

Gene list: nucleotide metabolic process (GO:0009117)
